Gene set: autoimmune disease of cardiovascular system
Species: Homo sapiens
Database: Harmonizome dataset DISEASES Text-mining Gene-Disease Association Evidence Scores
Description: A hypersensitivity reaction type II disease that is the abnormal functioning of the immune system that causes your immune system to produce antibodies or T cells against cells and/or tissues in the cardiovascular system. (Human Disease Ontology, DOID_0060051)
Set type: disease
Association: gene-disease associations from automated text-mining of biomedical literature
Measurement: association by text-mining

Genes (103):
- HLA-B (major histocompatibility complex, class I, B)
- TRIM39-RPP21 (TRIM39-RPP21 readthrough)
- PPP1R11 (protein phosphatase 1 regulatory inhibitor subunit 11)
- RNF39 (ring finger protein 39)
- TRIM39 (tripartite motif containing 39)
- TXK (TXK tyrosine kinase)
- MICA (MHC class I polypeptide-related sequence A)
- HLA-E (major histocompatibility complex, class I, E)
- CRP (C-reactive protein)
- HLA-C (major histocompatibility complex, class I, C)
- SAG (S-antigen visual arrestin)
- TNFRSF1B (TNF receptor superfamily member 1B)
- HLA-A (major histocompatibility complex, class I, A)
- TNF (tumor necrosis factor)
- CD4 (CD4 molecule)
- MTCH1 (mitochondrial carrier 1)
- HSPD1 (heat shock protein family D (Hsp60) member 1)
- MEFV (MEFV innate immunity regulator, pyrin)
- DEFB106B (defensin beta 106B)
- MICB (MHC class I polypeptide-related sequence B)
- MRAP (melanocortin 2 receptor accessory protein)
- KLRC2 (killer cell lectin like receptor C2)
- KLRK1 (killer cell lectin like receptor K1)
- CYTH1 (cytohesin 1)
- CD79A (CD79a molecule)
- IL31RA (interleukin 31 receptor A)
- IFNA1 (interferon alpha 1)
- RORC (RAR related orphan receptor C)
- DEFA1B (defensin alpha 1B)
- DEFA1 (defensin alpha 1)
- KLRD1 (killer cell lectin like receptor D1)
- DYNLT1 (dynein light chain Tctex-type 1)
- TREM1 (triggering receptor expressed on myeloid cells 1)
- CCR5 (C-C motif chemokine receptor 5)
- GIMAP2 (GTPase, IMAP family member 2)
- HSF2 (heat shock transcription factor 2)
- CCR6 (C-C motif chemokine receptor 6)
- CTLA4 (cytotoxic T-lymphocyte associated protein 4)
- RBP3 (retinol binding protein 3)
- TLR2 (toll like receptor 2)
- IL33 (interleukin 33)
- KLRC1 (killer cell lectin like receptor C1)
- RIMS1 (regulating synaptic membrane exocytosis 1)
- PROS1 (protein S)
- CD69 (CD69 molecule)
- SELE (selectin E)
- CXCR3 (C-X-C motif chemokine receptor 3)
- LTA (lymphotoxin alpha)
- NOD1 (nucleotide binding oligomerization domain containing 1)
- PON1 (paraoxonase 1)
- PTPN22 (protein tyrosine phosphatase non-receptor type 22)
- PNKD (PNKD metallo-beta-lactamase domain containing)
- APOH (apolipoprotein H)
- TLR4 (toll like receptor 4)
- IL6 (interleukin 6)
- HLA-F (major histocompatibility complex, class I, F)
- HCG4P11 (HLA complex group 4 pseudogene 11)
- SERPINC1 (serpin family C member 1)
- IL12RB2 (interleukin 12 receptor subunit beta 2)
- CD40 (CD40 molecule)
- ENO1 (enolase 1)
- NAT2 (N-acetyltransferase 2)
- F5 (coagulation factor V)
- IL1RN (interleukin 1 receptor antagonist)
- TGFBR3 (transforming growth factor beta receptor 3)
- F2 (coagulation factor II, thrombin)
- CXCR1 (C-X-C motif chemokine receptor 1)
- KIR3DL1 (killer cell immunoglobulin like receptor, three Ig domains and long cytoplasmic tail 1)
- GIMAP1 (GTPase, IMAP family member 1)
- SUMO4 (small ubiquitin like modifier 4)
- CREG1 (cellular repressor of E1A stimulated genes 1)
- HSH2D (hematopoietic SH2 domain containing)
- TIRAP (TIR domain containing adaptor protein)
- COX8A (cytochrome c oxidase subunit 8A)
- TNIP1 (TNFAIP3 interacting protein 1)
- ICAM1 (intercellular adhesion molecule 1)
- IL17A (interleukin 17A)
- HLA-G (major histocompatibility complex, class I, G)
- SLC22A4 (solute carrier family 22 member 4)
- SLC22A5 (solute carrier family 22 member 5)
- ELANE (elastase, neutrophil expressed)
- HLA-DMA (major histocompatibility complex, class II, DM alpha)
- TLR8 (toll like receptor 8)
- NPTXR (neuronal pentraxin receptor)
- EHF (ETS homologous factor)
- CXCL8 (C-X-C motif chemokine ligand 8)
- PPIG (peptidylprolyl isomerase G)
- SERPINA12 (serpin family A member 12)
- LSS (lanosterol synthase)
- MASP2 (MBL associated serine protease 2)
- IL4 (interleukin 4)
- PTPRN2 (protein tyrosine phosphatase receptor type N2)
- GIMAP4 (GTPase, IMAP family member 4)
- HYLS1 (HYLS1 centriolar and ciliogenesis associated)
- CXCR2 (C-X-C motif chemokine receptor 2)
- IL12RB1 (interleukin 12 receptor subunit beta 1)
- CSF2 (colony stimulating factor 2)
- LGALS9 (galectin 9)
- MPO (myeloperoxidase)
- CST4 (cystatin S)
- MTHFR (methylenetetrahydrofolate reductase)
- TBX21 (T-box transcription factor 21)
- CD80 (CD80 molecule)
